oligosaccharyl transferase activity
Candida albicans SC5314, Gene Ontology annotations

Catalysis of the transfer of a oligosaccharyl group to an acceptor molecule, typically another carbohydrate or a lipid.

Identifier: GO:0004576
Synonyms: oligosaccharide transferase activity
Parent terms: is a hexosyltransferase activity
Child terms with annotated genes: dolichyl-diphosphooligosaccharide-protein glycotransferase activity (3)
Aspect: molecular function
Evidence codes: IEA electronic annotation

Genes annotated directly (1):
- STT3 (dolichyl-diphosphooligosaccharide--protein glycosyltransferase subunit): enables, IEA

Further genes annotated to more specific terms (2):
CAALFM_C306410CA CAALFM_C505020CA
